# L1 dorsal root ganglion

Organism: Mus musculus
Source: Alliance of Genome Resources curated wild-type expression
Aspect: anatomical structure

Genes expressed here (8):
- Pvalb (parvalbumin): (TS26, immunohistochemistry) PMID:8809809
- Calb1 (calbindin 1): (TS26, immunohistochemistry) PMID:8809809
- Tenm3 (teneurin transmembrane protein 3): (TS22, RNA in situ) PMID:42105753
- Tac1 (tachykinin 1): (TS26, immunohistochemistry) PMID:8809809
- Adgrl2 (adhesion G protein-coupled receptor L2): (TS22, RNA in situ) PMID:42105753
- Calca (calcitonin/calcitonin-related polypeptide, alpha): (TS26, immunohistochemistry) PMID:8809809
- Calb2 (calbindin 2): (TS26, immunohistochemistry) PMID:8809809
- Nefm (neurofilament, medium polypeptide): (TS21, immunohistochemistry) PMID:8982156

Identifier: EMAPA:25164
Parent terms: is a lumbar dorsal root ganglion
